# social phobia

Organism: Mus musculus
Source: Alliance of Genome Resources disease annotations
Evidence codes: IEA electronic annotation

A phobic disorder that involves social anxiety occurring only in specific public or social situations, interactions with others or being evaluated or scrutinized by other people.

Associated genes (1):
- Cntnap2 (contactin associated protein-like 2): implicated via orthology, IEA based on CNTNAP2 (Hsa)

Identifier: DOID:11257
Synonyms: social anxiety disorder; social anxiety disorders; social evaluation fear; social evaluation phobia; social phobias; sociophobia
Parent terms: is a phobic disorder
